Organism: Candida tropicalis MYA-3404
Source: Gene Ontology annotations
Aspect: molecular function
Evidence codes: IEA electronic annotation

Genes annotated directly: enables, IEA (21):
CEF1, AAF1, CTRG_01548, CTRG_03834, CTRG_03700, SWC4, SNT1, CTRG_02720, VID21, DOT6, HIR1, CTRG_02669, CTRG_05983, CTRG_01609, CTRG_03994, ADA2, YAF9, TBF1, ISW2, CTRG_00943, BAS1

Further genes annotated to more specific terms (2):
- CTRG_02136 (uncharacterized protein)
- SNF2 (SWI/SNF catalytic subunit)

GO term: chromatin binding
Binding to chromatin, the network of fibers of DNA, protein, and sometimes RNA, that make up the chromosomes of the eukaryotic nucleus during interphase.
Identifier: GO:0003682
Parent terms: is a binding
Child terms with annotated genes: chromatin DNA binding (1); nucleosome binding (4)
